Proteins Involved in Hyperprolactinemia
Homo sapiens, Enrichr library Elsevier Pathway Collection

Set type: genes taking part in a curated pathway
Resource: http://www.transgene.ru/disease-pathways/

Genes (20):
- ACE (angiotensin I converting enzyme)
- CRH (corticotropin releasing hormone)
- CSH1 (chorionic somatomammotropin hormone 1)
- DRD1 (dopamine receptor D1)
- DRD2 (dopamine receptor D2)
- GAL (galanin and GMAP prepropeptide)
- GH1 (growth hormone 1)
- GNRH1 (gonadotropin releasing hormone 1)
- GRM2 (glutamate metabotropic receptor 2)
- GRM3 (glutamate metabotropic receptor 3)
- KISS1 (KiSS-1 metastasis suppressor)
- LIF (LIF interleukin 6 family cytokine)
- PENK (proenkephalin)
- PRL (prolactin)
- RAMP2 (receptor activity modifying protein 2)
- STAT5B (signal transducer and activator of transcription 5B)
- TAC1 (tachykinin precursor 1)
- TH (tyrosine hydroxylase)
- TRH (thyrotropin releasing hormone)
- VIP (vasoactive intestinal peptide)
